Organism: Gallus gallus
Source: Gene Ontology annotations
Aspect: molecular function
Evidence codes: IEA electronic annotation

Genes annotated directly (1):
- IYD: enables, IEA

GO term: iodotyrosine deiodinase activity
Catalyzes the reaction: 2 iodide + L-tyrosine + 2 NADP+ = 3,5-diiodo-L-tyrosine + H+ + 2 NADPH. Note that this activity has only been demonstrated in the direction of 3-deiodination. 3-bromo-L-tyrosine and 3-chloro-L-tyrosine can also be used as substrates.
Identifier: GO:0140616
Parent terms: is a oxidoreductase activity, acting on X-H and Y-H to form an X-Y bond
